Relations of Homo sapiens PUS10 in MSigDB transcription factor motif sets, through Pathway Commons

PUS10 has its expression controlled by LEF1; SP1.